Organism: Homo sapiens
Source: miEAA, miRTarBase mature

microRNAs (4):
- hsa-miR-100-3p
- hsa-miR-221-3p
- hsa-miR-3977
- hsa-miR-4795-3p

microRNA set: CNRIP1
